# transitional cell carcinoma of the bladder

Organism: Homo sapiens
Source: Harmonizome dataset HPO Gene-Disease Associations
Set type: phenotype
Association: gene-phenotype associations by mapping disease genes to disease phenotypes
Measurement: association by data aggregation

The presence of a carcinoma of the urinary bladder with origin in a transitional epithelial cell. (Human Phenotype Ontology, HP_0006740)

Genes (22):
KRAS AKT1 TP53 PIK3CA PTPN12 BUB1B RB1 EP300 PTEN AXIN2 CTNNB1 RAD54B DCC FGFR3 FLCN APC PTPRJ PDGFRL MLH3 MCC BAX NRAS

Link: http://compbio.charite.de/hpoweb/showterm?id=HP:0006740
